medial cortical node
Nakaseomyces glabratus CBS 138, Gene Ontology annotations

A component of the cell division site that contains the mid1, cdr2, wee1, klp8, and blt1 proteins, and is involved in contractile ring localization. Medial cortical node complexes appear as cortical dots in the middle of the cell during interphase, and function to recruit other ring components in early mitosis.

Identifier: GO:0071341
Synonyms: mid1p medial cortical dot; midsome
Parent terms: is a cellular anatomical structure; part of medial cortex
Aspect: cellular component
Evidence codes: IEA electronic annotation

Genes annotated directly: located in, IEA (8):
CAGL0F07491g, CAGL0J00693g, CAGL0J03872g, CAGL0J08206g, CAGL0H00891g, CAGL0F05885g, CAGL0J08228g, CAGL0G10065g
